episodic ataxia type 6
Rattus norvegicus, Alliance of Genome Resources disease annotations

An episodic ataxia that is characterized by nystagmus and dysarthria, and has material basis in autosomal dominant inheritance of mutation in the SLC1A3 gene.

Identifier: DOID:0050994
Synonyms: EA6; SLC1A3-RELATED CONDITION
Parent terms: is a cerebellar ataxia; is a episodic ataxia
Evidence codes: IEA electronic annotation

Associated genes (6):
- Slc1a1 (solute carrier family 1 member 1): implicated via orthology, IEA based on Eaat1 (Dme)
- Slc1a3 (solute carrier family 1 member 3): implicated via orthology, IEA based on Eaat1 (Dme), SLC1A3 (Hsa)
- Slc1a4 (solute carrier family 1 member 4): implicated via orthology, IEA based on Eaat1 (Dme)
- Slc1a5 (solute carrier family 1 member 5): implicated via orthology, IEA based on Eaat1 (Dme)
- Slc1a6 (solute carrier family 1 member 6): implicated via orthology, IEA based on Eaat1 (Dme)
- Slc1a7 (solute carrier family 1 member 7): implicated via orthology, IEA based on Eaat1 (Dme)
